# regulation of calcium ion transport

Organism: Caenorhabditis elegans
Source: Gene Ontology annotations
Aspect: biological process
Evidence codes: IMP mutant phenotype

Any process that modulates the frequency, rate or extent of the directed movement of calcium ions into, out of or within a cell, or between cells, by means of some agent such as a transporter or pore.

Genes annotated directly (2):
- ccb-1 (Guanylate kinase/L-type calcium channel beta subunit domain-containing protein): involved in, IMP PMID:21878625
- unc-36 (Voltage-dependent calcium channel unc-36): involved in, IMP PMID:21878625

Further genes annotated to more specific terms (4):
csq-1 fkb-2 fkb-8 T06D8.9

Identifier: GO:0051924
Synonyms: regulation of calcium transport
Parent terms: is a regulation of metal ion transport
Regulates: regulates calcium ion transport
Child terms with annotated genes: regulation of calcium ion transmembrane transport (3); regulation of store-operated calcium entry (1)
